Organism: Sus scrofa
Source: Gene Ontology annotations
Aspect: molecular function
Evidence codes: IBA biological aspect of ancestor; IEA electronic annotation

Genes annotated directly (3):
- EFTUD2 (elongation factor Tu GTP binding domain containing 2): enables, IBA
- PRPF8 (pre-mRNA processing factor 8): enables, IEA
- C9orf78: enables, IEA

GO term: U5 snRNA binding
Binding to a U5 small nuclear RNA (U5 snRNA).
Identifier: GO:0030623
Parent terms: is a snRNA binding
